GO term: T cell aggregation
Species: Sus scrofa
Database: Gene Ontology annotations
Description: The adhesion of one T cell to one or more other T cells via adhesion molecules.
Identifier: GO:0070489
Synonyms: T lymphocyte aggregation; T-cell aggregation; T-lymphocyte aggregation
Parent terms: is a lymphocyte aggregation
Aspect: biological process
Evidence codes: ISS sequence or structural similarity

Genes annotated directly (1):
- MSN (moesin): involved in, ISS
